Organism: Homo sapiens
Source: GeneSigDB
Tissue: Leukemia
Study organism: Human
Platform: affy_HG-U95Av2
Source paper: PMID 12086872, Table11b1

Genes (34):
PCDH9, SATB2, CLTC, FCGR2A, ITGA6, IGF2, GLDC, SMAD7, LCP1, AP001468.1, PDGFRA, PLTP, PTPRM, CHST7, PTGDR, CTNS, EHBP1, Z82188.1, LGR5, MEF2A, CD34, MPPED2, CHST2, LHFPL2, CNR1,
BCL7A, AGAP1, RXRA, TLE4, TRAF3IP2, IQGAP1, AFF1, APOBEC3G, LIMK2

Signature: Leukemia_Yeoh02_40genes_Novel
Table 11b. Genes selected by Chi-square: Novel
